positive regulation of mRNA metabolic process
Macaca mulatta, Gene Ontology annotations

Any process that activates or increases the frequency, rate or extent of mRNA metabolic process.

Identifier: GO:1903313
Synonyms: positive regulation of mRNA metabolism; up regulation of mRNA metabolic process; up regulation of mRNA metabolism; up-regulation of mRNA metabolic process; up-regulation of mRNA metabolism; upregulation of mRNA metabolic process
Parent terms: is a positive regulation of RNA metabolic process; is a regulation of mRNA metabolic process
Regulates: positively regulates mRNA metabolic process
Child terms with annotated genes: positive regulation of mRNA processing (12); positive regulation of mRNA catabolic process (76)
Aspect: biological process
Evidence codes: IEA electronic annotation

Genes annotated directly (1):
- UPF1 (UPF1 RNA helicase and ATPase): involved in, IEA

Further genes annotated to more specific terms (86):
AGO2, ALKBH5, CDC73, CELF3, CELF4, CNOT1, CNOT2, CNOT3, CNOT4, CNOT6, CNOT7, CNOT8, CPEB3, DCP1A, DCP1B, DCP2, DCPS, DHX36, DIS3L2, DND1, EIF4ENIF1, FTO, FXR1, GIGYF2, GTSF1,
HELZ, KHNYN, METTL14, METTL16, MOV10, NANOS1, NANOS2, NANOS3, NCBP1, NCBP2, NOCT, NUP98, NYNRIN, PABPN1L, PAN2, PAN3, PARN, PATL1, PATL2, PDE12, PIWIL1, PIWIL2, PLEKHN1, PNLDC1, PNPT1,
PRDX6, PRR5L, PUM1, PUM2, QKI, RBM24, RC3H1, RC3H2, ROCK1, RPS6KB1, SAMD4A, SAMD4B, SNW1, TARDBP, THRAP3, TNRC6A, TNRC6B, TNRC6C, TOB1, TRA2B, TRIM71, TTC5, TUT1, TUT4, TUT7,
YTHDF1, YTHDF2, YTHDF3, ZC3H12A, ZC3H12B, ZC3H12C, ZC3H12D, ZC3HAV1, ZFP36, ZFP36L1, ZFP36L2
